ZNF7 (zinc finger protein 7)
Homo sapiens, DoRothEA, low-confidence levels D and E

Confidence scale: A (highest, curated) to E (lowest, predicted from motifs or co-expression)

Confidence E, positive mode of regulation (380):
ZNF766, KLHDC4, ZNF18, AAR2, ZNF140, COMMD3, SUV39H1, C15orf40, RPP38, ZNF783, MTERF4, SDR39U1, ERCC3, VPS52, COQ6, ZNF655, PAXIP1, DCAF8, ARMCX5, TAF11, RNF25, MTPAP, ARFGAP2, GID8, PIGG,
COG1, NUP54, XPC, COMMD4, NUP43, ZNHIT3, RPP14, ZNF212, KAT14, WDR75, SMIM7, CNOT10, EXOC1, GORASP1, HSPA14, RNF31, WRAP73, DDX17, CEP95, SAAL1, SLC35H1, UBOX5, EXOSC2, ZNF432, ZNF791,
PEX1, RBIS, MTCP1, DCUN1D2, UNC50, C17orf75, TADA2A, EXOSC8, PRKAB1, GPHRB, ZNF44, ZNF256, ZNF662, UPF3A, XAB2, TTC31, ZNF197, TEPSIN, FNTA, POLR3C, TCHP, RMP64, LINS1, PARP6, ACTR5,
ZNF839, WDR33, MAPKAPK5, VPS39, CCNL2, ZNF16, ZNF79, MFSD8, SNRNP200, ZNF773, ILKAP, ZNF572, CDAN1, FAM120B, DHX33, SNRPA1, ANAPC2, RELCH, KIN, SEPSECS, SETD6, TSLIG1, DDX19B, HPS4, ZNF671,
LRIG2, TMEM222, ZNF33A, TMCO6, TNRC6A, ZBED5, ATG14, BET1L, VPS4A, DHX16, ZNF700, KDM1A, RBAK, ZKSCAN8, ZMYM6, EWSR1, CCDC174, ZNF530, NSMCE4A, ZSCAN21, GTF2IRD2B, PARL, ACTR3B, DGCR8, IRAK4,
MTHFD2L, RIPK1, CERS5, ORMDL1, ANAPC5, TMEM62, NAE1, PABIR2, AKAP10, DPH7, ZNF500, ANAPC7, OARD1, ZNF175, PAN3, MRRF, RBBP6, ZNF317, SFSWAP, ZNF765, PRPF3, ZNF75D, ALKBH3, CLK4, ZSCAN25,
SLC25A14, ZNF226, BRD9, ZNF446, ZNF3, ZNF596, CHCHD7, TBP, ZNF554, UHRF2, ZNF587B, GPATCH1, GTPBP10, POC5, ZNF419, HSPBAP1, TUT1, TRMT5, METTL17, BBS4, ENOSF1, RARS2, TMEM138, TRMO, METTL3,
CARS2, PRR22, UGGT2, PTCD1, HNRNPUL2, ZNF169, GTF3C2, HARS2, SUN1, HMGXB3, RBM25, CENATAC, SEC22A, ACBD6, DDX55, KANSL3, POLR2J3, GPN2, GABPB1, TRMT2A, SLC25A17, BUD13, TSEN2, STX18, EXOSC10,
VMA12, ZNF251, MMS19, C18orf21, CCDC57, ZSCAN29, SPPL2B, USPL1, ZCCHC8, MDC1, MLH3, NFX1, KHDC4, SETDB1, YJU2B, COG2, ADPGK, GIGYF1, PPWD1, VPS11, CLK2, ZNF23, CRAMP1, TRAPPC13, EXOSC9,
TRNAU1AP, LY6G5B, NRDE2, SKIC8, SRCAP, NGDN, PRR3, USP19, NDUFAF6, PALB2, QRICH1, NUP85, ZXDC, PSME3IP1, GOLGA1, ZNF335, SETD4, FAHD2A, MCM7, FBXO4, DCAF16, VPS33B, GLE1, THUMPD2, DDX56,
TATDN3, FNBP4, RBM26, POLM, LETMD1, WHR1, MCRS1, EXOC3, INTS14, ANKZF1, USP20, TRIM13, SZT2, ZNF202, NFS1, ZNF606, ANKRD49, ZNF707, AARSD1, TJAP1, TTC32, NUP107, ERCC5, ZBTB49, RPAIN,
ZNF26, GON4L, SECISBP2, CIRBP, TCERG1, UNKL, ZNF324B, TMED4, ZNF77, RBMX, ZNF224, PHF7, POLR3F, HELQ, DDX51, DIDO1, TRIT1, SUPV3L1, ZNF34, WDR45, NUP214, SRSF11, ZNF19, MTMR14, AKAP8,
KMT2B, PNN, DENND6A, TRIM39, FUS, CWF19L1, ZSCAN12, ZNF182, ZNF502, ZNF343, ZDHHC6, HDAC3, ZNF75A, OSGEP, SAP30BP, RRAGB, ZNF746, NOL8, ZNF441, C8orf33, PRPF31, GTF2IRD2, HNRNPA1L2, ZNF195, ANKMY1,
ZNF383, ZNF350, ZNF133, CDK13, NIT2, TIGD6, ZC3H10, PDCD6, RXRB, BORCS8, MAU2, ERMARD, LTO1, TUBGCP5, NSUN5, BRD1, CDK5RAP1, CIRSR, ZNF461, ZNF507, ANGEL2, RINT1, UTP6, PHF12, EIF2B4,
FBXL12, RCOR3, FBXO38, ZNF747, ZC3H8, DMAC2L, ZNF740, CHMP4A, BAP1, SLC9A8, WDR37, TENT2, CCAR2, C8orf44, ZNF263, DDX42, LUC7L2, MTG2, EIF2B1, EDRF1, KANSL2, COA5, IDH3B, ASTE1, DUSP28,
NOL9, RBM45, FAM204A, ERVK3-1, SCYL3
